Organism: Sus scrofa
Source: Gene Ontology annotations
Aspect: cellular component
Evidence codes: IBA biological aspect of ancestor; IEA electronic annotation

Genes annotated directly (2):
- PNPT1 (polyribonucleotide nucleotidyltransferase 1): part of, IEA
- SUPV3L1 (Suv3 like RNA helicase): part of, IBA; IEA

GO term: mitochondrial degradosome
A mitochondrial protein complex with 3' to 5' exoribonuclease activity that participates in intron-independent turnover and processing of mitochondrial transcripts. In humans, the mitochondrial degradosome is a pentameric complex, and in yeast it exists as a heterodimer.
Identifier: GO:0045025
Synonyms: mtEXO
Parent terms: is a mitochondrial protein-containing complex; is a exoribonuclease complex
